Organism: Homo sapiens
Source: Enrichr library DepMap CRISPR GeneDependency CellLines 2023
Set type: genes whose CRISPR knockout reduces the fitness of a cancer cell line
Resource: https://depmap.org/

Genes (545):
MRPS7, PRUNE1, ZFR, TBL1XR1, TRMT6, PIGU, ALG12, BRCA2, THRAP3, EFR3A, OTUB1, ZFX, ATXN10, IPPK, WDR36, PMM2, PSRC1, MRPL42, PEX19, NXT1, NACA2, ZNF217, ASCC3, LRRC37A2, CYC1,
MRPL2, RPSA, GMNN, DPY30, AHCYL1, RPL23A, PEX13, F11R, CARS2, ASH2L, PAN2, OR4K1, LEMD2, GTPBP10, VEZT, PTK2, COG6, KHSRP, HSD17B10, DDX28, PEX6, BAP1, PDCD5, ZC3H3, DHX35,
RTRAF, RELA, UBE2G2, RGP1, UBE2H, MRPS25, RAD51B, INTS4, PTPN1, NAA35, TMEM242, MED23, SPATA31A7, BCAP31, POU2F1, COX4I1, NUP58, CRIPT, NDUFB8, GANAB, BMPR1A, HIGD2A, TEFM, MED25, POLR3D,
NFU1, RPUSD4, TFB1M, UBE2V1, MRM3, STAMBP, SLC25A26, TSEN34, RRN3, WDR70, HJV, ARID2, ESYT1, MARK2, MRPS17, MTFMT, MSL1, COX5B, PNKP, PKN2, TIPARP, NDUFB6, ZNF143, MED15, RBM12,
HSF1, UQCRQ, SLC7A5, CTNNA1, KRAS, RXRA, ZNF593, RARS2, NDUFA3, EIF5B, RPL21, ADSS2, SUMO2, SLC25A51, COQ3, AARS2, SREBF1, PEX10, NARS2, LENG1, GTPBP8, WAPL, HNRNPA2B1, CDH1, CHTOP,
NDUFAF6, PEX1, EXOC2, POLR1G, RPL7L1, GFM1, TGFBR1, UQCR10, NDUFAF4, BSCL2, NFYA, CWC25, NDUFB5, RFK, PRDM10, GCSH, XRCC2, PRCC, PDSS1, C1QBP, SDHB, NDUFAF7, JUNB, CHKA, KMT2D,
COG7, SPTSSA, ARPC2, SINHCAF, MRE11, MRPL47, CUL2, OR4N2, CMC1, ABCD1, NPM1, ACSL3, DPM3, MRPS35, ZRANB2, GATC, NDUFS7, COG2, CTC1, PARS2, DLST, NR2C2AP, ZNRD2, MRPL9, ORC3,
DERL2, TMEM41B, MRPL16, NCKAP1, CPSF7, IDH3A, GLMN, HAPLN2, FITM2, FOXRED1, NDUFS2, RIC8A, INTS15, TPRKB, MRM2, RBM4B, FRA10AC1, PEX26, RBIS, NOA1, FANCI, HARS2, CCDC137, QRSL1, PALB2,
FASTKD5, SCO1, UBA6, SLC2A1, STT3A, TOMM70, BRIP1, COX19, FARS2, SNRPA, PARD6B, MRPL14, PNISR, C9orf78, CWF19L1, PEX11B, CYB5B, DHX30, MRPS26, DRAP1, NDUFB2, THOC6, MRPS31, ERAL1, ZNF687,
ALG8, AGAP9, RBM15, CXXC1, KRT8, MRPL58, MRPS15, RB1CC1, SLC3A2, RPS10, BIRC6, HMBS, TRMT10C, STN1, NDUFV1, TMEM167A, PDSS2, BCAR1, MED10, CD2BP2, OST4, PTMS, NDUFV2, MMGT1, SUPT20H,
EEF1A1, FANCM, COQ5, RPL15, PGM3, RPL41, MRPL18, ATXN7L3, COASY, BET1, TRMT61A, OXSM, PDCL3, RCOR1, PTCD1, GPATCH1, TEAD1, HSP90AB1, CEPT1, MTERF3, LARS2, BLM, MAPK14, NAMPT, TOX4,
MBTPS2, VPS16, MRPS2, TLN1, NDUFC1, PTBP1, RMI2, NDUFA8, DNAJA1, MTG1, CPOX, ZC3H4, RANBP1, MRPS6, SPRR1B, HSD17B4, TIMMDC1, COQ7, DARS2, SFR1, NDUFA6, KIF14, TAF13, COQ2, GOLGA6L6,
ACOX1, USP18, CENPX, PDE12, FERMT2, PLEKHM1, EGFR, NSMCE1, NSMCE4A, POLR2M, COA6, MRPL50, ZFC3H1, NDUFS1, COG4, EMC6, RPL6, FCGR1A, CAND1, KRTAP9-6, MEN1, YTHDF2, NIPBL, OR7G1, SLC30A9,
TOP1MT, GRAP, EMC1, MRPL3, IMMT, GOLGA6B, TSC2, ATP5PF, GRSF1, DLD, INTS10, RBM5, ZNF322, SNRNP48, BRAP, CERS2, ILK, RNF40, RNF168, TSC1, RBM33, ACAD9, WWTR1, LSM14A, TWNK,
NUBPL, MED19, PEX5, EIF3L, WAC, MTRF1L, FDX1, ADAT3, GFM2, ISCA1, PSMG1, COX6B1, CCDC6, ATP5ME, KMT5B, TRUB2, PPCS, AMFR, PTTG1, PXN, FOSL1, BCS1L, USE1, UFC1, NDUFA5,
VPS36, NSRP1, SHLD2, SETD1B, COX6C, TRAF2, PPP2R2A, MRPL54, TNS3, CRK, ZC3H11A, ATG9A, MARCHF5, MED24, ANKRD36, PI4KB, RTN4IP1, SPTLC2, COX14, TAF6L, MED7, RAB6A, OR4C46, SSBP1, RFWD3,
PYURF, CIP2A, UBE2K, NDUFA2, TSLIG3B, EARS2, LCE1F, MRPS9, H2BC3, SRRM2, UQCRB, PDCL, FASTKD4, HUS1, NDUFA13, SNRPD3, RPL36A, ZBTB7A, COX15, TADA1, NDUFB4, PPP4R3A, RNF41, SRRD, NDUFA1,
MRPL46, VPS53, TMX2, CNOT2, TCERG1, INTS14, RPS2, EMC4, ELOF1, EIF3K, HEXIM1, COA7, INTS13, MRPL48, KRTAP21-1, DUXA, MRPL20, CREBBP, STAG2, PTDSS1, GOLGA8M, MRPS28, COA5, CYB5R4, FAAP100,
CIT, FAF2, DDA1, ACSL4, RCC1L, WDR26, KDM8, ALG6, XPR1, NME2, EXOC8, BARD1, YWHAZ, CCDC12, LEO1, MRPL24, BOLA3, MRPL15, SLX4, NR1H2, PEX2, RBM10, PRDX2, FANCL, FBXO11,
UGP2, NDUFAF5, EMC2, RPL13A, PRORP, TEN1, UTP14A, MTIF2, CEP131, VEZF1, TAF5L, YME1L1, MRPL40, TADA2B, DPM2, TIPRL, DICER1, AURKAIP1, NDUFAF3, NSUN4, ZW10, PQBP1, ATP5MG, MTRFR, POM121,
SDHAF2, UBIAD1, PPCDC, VCL, BRCA1, MRPL22, EAF1, MRPL28, METTL17, ARHGEF7, WARS2, MAEA, VPS52, PAXIP1, DROSHA, LIG1, NDUFB11, IST1, ATP2B1, MRPS27, EXOC7, LIAS, FANCD2, SMG1, CARM1,
RMND1, AHNAK, NDUFA9, MCMBP, MRPL23, MEAF6, RPL35A, COX10, LIG3, SPRING1, LCMT1, PPP6C, LCE2C, IGLON5, ERCC6L, DOLK, ANKRD49, LENG8, MRPL12, PEX12

Set: HUP-T3
